P53
Homo sapiens, Harmonizome dataset MotifMap Predicted Transcription Factor Targets

tumor protein p53. This gene encodes a tumor suppressor protein containing transcriptional activation, DNA binding, and oligomerization domains. The encoded protein responds to diverse cellular stresses to regulate expression of target genes, thereby inducing cell cycle arrest, apoptosis, senescence, DNA repair, or changes in metabolism. Mutations in this gene are associated with a variety of human cancers, including hereditary cancers such as Li-Fraumeni syndrome. Alternative splicing of this gene and the use of alternate promoters result in multiple transcript variants and isoforms. Additional isoforms have also been shown to result from the use of alternate translation initiation codons (PMIDs: 12032546, 20937277). [provided by RefSeq, Feb 2013] (NCBI Entrez Gene Database, 7157)

Set type: transcription factor
Association: target gene-transcription factor associations predicted using known transcription factor binding site motifs
Measurement: association by computational motif search

Genes (10):
CCNG1, RPS19, LRRTM3, NEAT1, CDKN1A, TRAF4, MIR1204, BAX, MMP2, PINLYP
